Set: PMC4338251-pone.0118453.s016.xlsx-Table S3-Tables S3 Differential Expression Analysis Of Tumor Suppressor Genes And Transcription Regulators That Showed Promoter HMR Expansion Or Contraction NR4A1
Species: Homo sapiens
Database: Enrichr library Rummagene transcription factors
Study: PMC4338251
Set type: gene sets mined from supplementary tables of open-access papers
Resource: https://rummagene.com/

Genes (320):
SERTAD2, RFX3, ZKSCAN7, TRPS1, ZNF136, STAT3, MESP2, TEAD1, MTHFS, POLR2J, BATF3, ANKRA2, DKK1, RNF43, CBFA2T2, ANKRD10, EPHB3, ATF7IP, SP100, CNOT8, ATF2, WNT5A, TP53BP1, BORCS8-MEF2B, MAFK,
MITF, SMARCD2, TGFB1I1, HMG20A, FOXJ2, SP1, ZNF35, SKP1, ABI3, ZNF281, ZNF483, SMAD3, HOMEZ, HOXA4, MEF2B, JMY, GRHL1, E2F6, PIR, ZKSCAN8, ETS2, ZKSCAN5, SS18, TCF12, DR1,
MED14, TRIM27, PRDM8, EGR2, SMARCA5, NCOA2, ZNF670, ZNF213, TONSL, GABPB1, SOX18, NACA, MTDH, EID1, NFATC1, TLE2, MXI1, MLXIPL, IKZF2, BTF3, DSC3, LDB1, ZNF668, ZNF488, HOXB4,
MAX, TEAD4, ETV1, CBFA2T3, EGR3, RASSF1, PDLIM1, RBM39, ELL3, SAP30BP, ASCC1, TAF1B, FOXN3, SOX17, KAT2B, ZNF124, SBNO2, NEO1, REL, CBX5, PER2, IRF6, DMTF1, NOSTRIN, ZNF496,
TRIM16L, ELF2, TRRAP, NFE2L3, APC, RUNX1T1, CNTRL, HIF1A, CREM, TCERG1, KCNIP3, ZDHHC13, ZC3H8, MGA, IRF5, BDP1, CADM3, BRD7, TET2, CCNT2, SCMH1, CXCL14, ZNF397, NEGR1, MYCL,
HOPX, ABTB3, SP2, PYHIN1, POLR1H, MLLT10, GLI3, ZNF274, HCFC2, MTF2, SMARCC1, NKX3-1, HOXA1, NLRC5, SATB1, RNF2, CAND2, GTF2H1, YWHAB, TAF9, PSMD10, POU2F2, HDAC11, TUSC2, MAGED1,
ANKRD52, PRDM1, ZNF852, STAT5A, ZKSCAN2, FOXP1, ANKRD42, IRF2BP1, MYCLP1, ELK3, CERS4, HDAC2, MED1, GTF2B, PRDM4, MED23, ST7L, FAS, NFIX, THAP7, CREB3L4, ETV4, SRA1, POLR2J3, MEF2D,
SCML2, IRF1, SOX8, SREBF1, NFAT5, PML, HOXD9, ID1, NOTCH4, RASSF4, MED16, PLAGL2, GPR75-ASB3, TEF, MED27, TAF12, ETS1, CD82, BUD31, MTERF1, NCOA4, DEPDC1, PHTF1, ING4, COMMD3-BMI1,
PPARGC1A, MSX1, ZFX, NFIC, DLC1, PLAG1, HDAC9, PHC1, HEY2, REST, ETV3, SUB1, PIAS1, IKZF3, GTF3C1, NFKB1, MDM2, POU2AF1, ZMYND8, TSG101, SUPT16H, TFAM, SFRP4, MYCN, PEX14,
MEN1, PHB2, NOTCH2, PDGFRL, ZNF18, SMARCA2, CYLD, PRRX2, TP53, CLPB, UBP1, GAS7, ZNFX1, TFDP2, ZNF354A, ANKIB1, URI1, MYCBP, RASSF5, YBX3, TAF13, CCAR1, ELL2, RBFOX2, SIX2,
HLF, TFB1M, ARB2A, GTF2IRD1, CRTC1, CEBPB, ZHX3, MNDA, MED17, PA2G4, PRDM2, ZNF217, CUX1, SMAD1, SLF1, CERS6, MPHOSPH8, EGR1, MMS19, GLI2, PHC3, MED12, NFXL1, PKNOX1, CTBP2,
BMI1, PSMG4, ASB3, IRF2, ZNF444, TAF7, TLE1, TRIM25, AJUBA, ZKSCAN1, H2AX, ZBTB48, GTF3C6, ANKRD49, PBX3, MTERF2, ZNF880, ZFPM2, POLR2J2, RNF14, TRIM16, RNF4, KHDRBS1, LHX6, SMAD5,
ST14, STAT6, SREBF2, KLF11, KLF5, ZNF24, HMGB2, TBX1, POLR3E, SMARCD1, HIVEP3, ZFP91, RFXAP, SALL2, ZNF148, KCTD1, HSF2, TRIM33, HMGN1, LYL1
